Compound: PD228629
Species: Homo sapiens
Database: Probes & Drugs

Targets (6):
- ALDH1A1 (aldehyde dehydrogenase 1 family member A1): biochemical pActivity 4.45
- AMPC: biochemical pActivity 4.3
- HPGD (15-hydroxyprostaglandin dehydrogenase): biochemical pActivity 4.55
- KDM4E (lysine demethylase 4E): biochemical pActivity 4.55
- LMNA (lamin A/C): biochemical pActivity 4.75
- NPSR1 (neuropeptide S receptor 1): biochemical pActivity 5.0
